double-strand break repair via nonhomologous end joining
Caenorhabditis elegans, Gene Ontology annotations

The repair of a double-strand break in DNA in which the two broken ends are rejoined with little or no sequence complementarity. Information at the DNA ends may be lost due to the modification of broken DNA ends. This term covers instances of separate pathways, called classical (or canonical) and alternative nonhomologous end joining (C-NHEJ and A-NHEJ). These in turn may further branch into sub-pathways, but evidence is still unclear.

Identifier: GO:0006303
Synonyms: NHEJ
Parent terms: is a double-strand break repair
Child terms with annotated genes: double-strand break repair via classical nonhomologous end joining (1); double-strand break repair via alternative nonhomologous end joining (2)
Aspect: biological process
Evidence codes: IBA biological aspect of ancestor; IEA electronic annotation

Genes annotated directly (5):
- cku-70 (Ku domain-containing protein): involved in, IEA; IBA
- cku-80 (ATP-dependent DNA helicase II subunit 2;Ku C-terminal domain-containing protein;Ku_PK_bind domain-containing protein): involved in, IEA; IBA
- lig-4 (DNA ligase IV): involved in, IBA
- mre-11 (Double-strand break repair protein mre-11): involved in, IBA
- mrt-1 (5' exonuclease Apollo): involved in, IBA

Further genes annotated to more specific terms (3):
helq-1, hsr-9, polq-1
